future spinal cord vascular element
Mus musculus, Alliance of Genome Resources curated wild-type expression

Identifier: EMAPA:35369
Parent terms: is a central nervous system vascular element; part of future spinal cord
Aspect: anatomical structure

Genes expressed here (5):
- Cdkn1a (cyclin dependent kinase inhibitor 1A): (TS17, immunohistochemistry) PMID:33575260
- Ccm2l (cerebral cavernous malformation 2-like): (TS17, knock-in reporter) PMID:22898778
- Pecam1 (platelet/endothelial cell adhesion molecule 1): (TS19, immunohistochemistry) PMID:25753034
- Col15a1 (collagen, type XV, alpha 1): (TS17, immunohistochemistry) PMID:11827796
- Lsr (lipolysis stimulated lipoprotein receptor): (TS19, immunohistochemistry) PMID:25753034
